Organism: Mus musculus (genes given as human orthologs)
Source: Harmonizome dataset MPO Gene-Phenotype Associations
Set type: phenotype
Association: gene-phenotype associations from phenotyping studies of knockout mice
Measurement: association by various assays depending on phenotype

Genes (15):
- BMPER (BMP binding endothelial regulator)
- CACNA2D2 (calcium voltage-gated channel auxiliary subunit alpha2delta 2)
- CHRD (chordin)
- COL1A1 (collagen type I alpha 1 chain)
- COL2A1 (collagen type II alpha 1 chain)
- FGFR3 (fibroblast growth factor receptor 3)
- FOXC1 (forkhead box C1)
- FOXC2 (forkhead box C2)
- LASP1 (LIM and SH3 protein 1)
- MYCN (MYCN proto-oncogene, bHLH transcription factor)
- NKX3-2 (NK3 homeobox 2)
- PAX1 (paired box 1)
- PTH (parathyroid hormone)
- ROR2 (ROR family WNT receptor 2)
- TBX6 (T-box transcription factor 6)

Gene set: small vertebral body
decreased size of the main cylindrical portion of the vertebra ventral to the vertebral canal (Mammalian Phenotype Ontology, MP_0004670)
Link: http://www.informatics.jax.org/searches/Phat.cgi?id=MP:0004670
